adrenal gland hyperplasia
Mus musculus, Mouse Genome Informatics, Mammalian Phenotype annotations of single-gene genotypes

increase in the number of normal cells in normal arrangement in the adrenal gland, typically resulting in increased size

Identifier: MP:0009078
Synonyms: hyperplastic adrenal gland
Parent terms: is a enlarged adrenal glands

Genes whose perturbation gives this phenotype (5):
- Aip (aryl-hydrocarbon receptor-interacting protein): Aip<Gt(RRI002)Byg>/Aip<+> PMID:20709796
- Apc (APC, WNT signaling pathway regulator): Apc<Min>/Apc<+> PMID:11215675
- Brca2 (breast cancer 2, early onset): Brca2<tm1Mbn>/Brca2<+> PMID:11215675
- Cyp11b1 (cytochrome P450, family 11, subfamily b, polypeptide 1): Cyp11b1<tm1Chjk>/Cyp11b1<tm1Chjk> PMID:19029289
- Tmem35a (transmembrane protein 35A): Tmem35a<tm1.1(KOMP)Vlcg>/Y PMID:27170659
